microRNA set: Tmem104
Species: Mus musculus
Database: miEAA, miRTarBase mature

microRNAs (2):
mmu-miR-124-3p, mmu-miR-136-5p
